Organism: Homo sapiens
Source: GeneSigDB
Tissue: Bone Marrow
Study organism: Human
Platform: affy_U133A
Source paper: PMID 15388584, Table51

Genes (18):
CDK5 PTEN CD47 PSEN2 XRCC5 XRCC4 TGFB1 TXN CDK9 MYC CASP3 IL6ST CCNB1 RELA PSEN1 UCHL1 CDK4 CDC37

Signature: BoneMarrow_Abraham05_20genes
Table 5. Genes with significantly lower average gene expression in AL plasma cells than in MM cells Twenty genes  identified for further analysis from 5 networks using the Ingenuity Analysis software  had lower average expression in patients with AL (or higher average expression in patients with MM). The table is a partial list of dynamic interactions between these 20 focus genes and other genes that critically influence the function of the focus genes. The value of the test statistic is shown as a comparison of AL and MM plasma cells. * Genes in these rows may be particularly relevant to the pathogenesis of AL and MM  including MYC  p53  E2A  XRCC5 (Ku 80)  IL6-ST  CASP3  and CDK4
